microRNA set: LIM2
Species: Homo sapiens
Database: miEAA, miRTarBase mature

microRNAs (1):
- hsa-miR-335-5p
